Organism: Homo sapiens
Source: Enrichr library Rare Diseases AutoRIF ARCHS4 Predictions
Set type: genes associated with a disease
Resource: https://amp.pharm.mssm.edu/geneshot/

Genes (200):
A1CF, ABCB11, ABCB4, ABCD1, ABCG8, ACAA1, ACOT12, ACOX2, ACSL1, ACSM2B, ACSM5, ADH1A, ADH4, ADH6, AFM, AGT, AGXT, AKR1C4, ALB, ALDH4A1, AMBP, AMDHD1, ANG, ANGPTL3, AOX1,
APCS, APOA5, APOC1, APOC2, APOC3, APOC4-APOC2, APOH, ARAP1, ARG1, ASGR1, ASGR2, ASL, BAAT, BCL3, BHMT2, C1RL, C2, C3, C3P1, C4A, C4B, C4BPA, C5, C6, C8A,
C8B, C9, CERS2, CES1, CFB, CFHR2, CFHR3, CFHR4, CFHR5, CFI, CPB2, CTDSP1, CTSZ, CYP27A1, CYP2A6, CYP2C18, CYP2C8, CYP2C9, CYP2D6, CYP2E1, CYP4A11, CYP4A22, CYP4F2, CYP4F3, CYP8B1,
DPYS, EPHX1, F11, F12, F13B, F2, F5, F7, F9, FCGRT, FGA, FGB, FGG, FGL1, FMO3, FMO5, FTCD, FURIN, G6PC1, GAA, GAK, GJB1, GLYCTK, GRINA, GRN,
GYS2, H6PD, HAO1, HAO2, HGD, HGFAC, HNF4A, HP, HPD, HPN, HPR, HPX, HRG, HSD17B6, IL13RA1, INHBC, ISY1-RAB43, ITIH1, ITIH2, ITIH3, ITIH4, KHNYN, KNG1, LAMP1, LRG1,
MAN2B1, MAPKAPK2, MAT1A, MBL2, MGAT1, MLXIPL, MOGS, MST1, MST1P2, MTND4P20, MYO9B, NINJ1, NR1H4, NR1I2, NUCB1, OGFR, ORM1, ORM2, OTC, PAH, PCK2, PGLYRP2, PLG, PLGLB2, PON1,
POR, PROC, PRODH2, RBP5, RP4-608O15.3, RP5-966M1.6, RXRA, SAA4, SBNO2, SDF4, SDS, SEC16B, SELENOP, SEPHS2, SERPINA1, SERPINA11, SERPINA4, SERPINA7, SERPINC1, SERPIND1, SERPINF2, SLC15A3, SLC22A1, SLC22A7, SLC25A47,
SLC28A1, SLC2A2, SLC38A3, SLC39A14, SLCO1B1, STAT6, TBC1D2B, TCIRG1, TDO2, TF, TGOLN2, TMBIM1, TMEM127, TMEM176A, TMPRSS6, TNIP1, TOM1, TRIM25, UGT1A4, UGT2B10, UGT2B4, UGT2B7, UROC1, VTN, WDR81

Gene set: Factor VII deficiency
